BBS9
Homo sapiens, Harmonizome dataset Pathway Commons Protein-Protein Interactions

Bardet-Biedl syndrome 9. This gene is downregulated by parathyroid hormone in osteoblastic cells, and therefore, is thought to be involved in parathyroid hormone action in bones. The exact function of this gene has not yet been determined. Alternatively spliced transcript variants encoding different isoforms have been identified. [provided by RefSeq, Jul 2008] (NCBI Entrez Gene Database, 27241)

Link: http://www.ncbi.nlm.nih.gov/gene/27241
Set type: interacting protein
Association: protein-protein associations from low-throughput or high-throughput protein-protein interaction data
Measurement: association by data aggregation

Genes (133):
ADGRV1, AIMP2, APC, ARHGEF17, ARHGEF2, ARL6, AXIN1, BACH1, BANF1, BBS1, BBS10, BBS12, BBS2, BBS4, BBS5, BBS7, CAMSAP2, CAMSAP3, CCDC77, CCNT1, CCT2, CCT3, CCT4, CDC14A, CDC42EP1,
CDK17, CELF1, CELF2, CLASP2, CROCC, CSNK1A1, CSNK1D, CSNK1E, CTNNA1, CTNNB1, DIAPH3, DYNLL2, EIF4G2, ELAVL1, ENKD1, ERI2, FAM110B, FLII, FRG1, FYTTD1, GIPC1, GRIA4, GSK3B, H1-4, HERC1,
HIRA, HLTF, HMMR, HNRNPF, HNRNPH1, HNRNPUL1, HSD17B4, HSP90AA1, HSPA1B, HSPB1, IQCB1, IQGAP3, KLHL40, LAGE3, LARS1, LRRFIP2, LZTFL1, MAGOH, MAP2, MATR3, MKKS, MSH6, MYBBP1A, MYH2, NARF,
NOL8, NRF1, OGT, OTUD4, PCM1, PCMTD2, PDCD7, PHF5A, PIMREG, PLEC, PPIH, PRPF3, PTBP1, PTBP2, PTBP3, PUF60, PUM1, RALY, RB1CC1, RBM14, RBM4, RBMS1, RNPC3, RRP36, SACK1D,
SACK1H, SACS, SCN3A, SETX, SF3A1, SF3B1, SF3B2, SNRNP48, SRRM1, STIP1, SUGP2, SUPT16H, TAF15, TARDBP, TCF20, TCP1, TENT4A, TEX15, TMEM33, TMTC2, TRIM21, TRIM33, TTC8, UNC45A, UPF1,
VIPAS39, VPS33B, XIRP1, XPC, XRCC5, XRCC6, YWHAH, ZMAT5
